# episodic ataxia type 9

Organism: Homo sapiens
Source: Rat Genome Database disease ontology annotations
Evidence codes: IAGP association of genotype and phenotype

An episodic ataxia that is characterized by onset of ataxic episodes in the first years of life that has material basis in heterozygous mutation in the SCN2A gene on chromosome 2q23.

Genes annotated directly (1):
- SCN2A (sodium voltage-gated channel alpha subunit 2): IAGP from ClinVar; IAGP from OMIM; IAGP from ClinVar PMID:18414213; 5 more

Identifier: DOID:0060965
Synonyms: EA9
Parent terms: is a autosomal dominant disease; is a episodic ataxia
